Organism: Homo sapiens
Source: TISSUES (Jensen lab), knowledge channel; confidence from 1 to 5
Aspect: BrendaTissueOBO

Genes annotated directly: confidence 4, UniProtKB-RC (10):
- TFEC (transcription factor EC)
- PLSCR1 (phospholipid scramblase 1)
- MMP17 (matrix metallopeptidase 17)
- SIVA1 (SIVA1 apoptosis inducing factor)
- CAB39L (calcium binding protein 39 like)
- CLEC4E (C-type lectin domain family 4 member E)
- SCN8A (sodium voltage-gated channel alpha subunit 8)
- BLTP2 (bridge-like lipid transfer protein family member 2)
- TLR9 (toll like receptor 9)
- APOBR (apolipoprotein B receptor)

Term: monocytic leukemia cell
A cell of leukemia characterized by the proliferation of monocytes and monoblasts in the blood.
Identifier: BTO:0002420
Parent terms: is a leukemia cell
